Organism: Homo sapiens
Source: Rat Genome Database disease ontology annotations
Evidence codes: IAGP association of genotype and phenotype

Genes annotated directly (52):
- ATP2B3 (ATPase plasma membrane Ca2+ transporting 3): IAGP from ClinVar PMID:25741868
- CLN6 (CLN6 transmembrane ER protein): IAGP from ClinVar PMID:25741868
- PIK3R5 (phosphoinositide-3-kinase regulatory subunit 5): IAGP from ClinVar PMID:25741868
- DNMT1 (DNA methyltransferase 1): IAGP from ClinVar PMID:25741868
- SETX (senataxin): IAGP from ClinVar PMID:25741868
- TTBK2 (tau tubulin kinase 2): IAGP from ClinVar PMID:25741868
- KCNA3 (potassium voltage-gated channel subfamily A member 3): IAGP from ClinVar PMID:25741868
- COQ4 (coenzyme Q4): IAGP from ClinVar PMID:25658047
- PNPLA6 (patatin like domain 6, lysophospholipase): IAGP from ClinVar PMID:25741868
- MTPAP (mitochondrial poly(A) polymerase): IAGP from ClinVar PMID:25741868
- HARS1 (histidyl-tRNA synthetase 1): IAGP from ClinVar PMID:25741868
- CCDC88C (coiled-coil and HOOK domain protein 88C): IAGP from ClinVar PMID:25741868
- KIF1C (kinesin family member 1C): IAGP from ClinVar
- DARS2 (aspartyl-tRNA synthetase 2, mitochondrial): IAGP from ClinVar PMID:25741868
- HPDL (4-hydroxyphenylpyruvate dioxygenase like): IAGP from ClinVar PMID:25741868
- C19orf12 (chromosome 19 open reading frame 12): IAGP from ClinVar PMID:25741868
- APOB (apolipoprotein B): IAGP from ClinVar PMID:25741868
- PUM1 (pumilio RNA binding family member 1): IAGP from ClinVar PMID:25741868
- TMEM67 (transmembrane protein 67): IAGP from ClinVar PMID:25741868
- PEX10 (peroxisomal biogenesis factor 10): IAGP from ClinVar PMID:10862081
- TUBB3 (tubulin beta 3 class III): IAGP from ClinVar PMID:25741868
- CACNB4 (calcium voltage-gated channel auxiliary subunit beta 4): IAGP from ClinVar PMID:25741868
- SLC25A46 (solute carrier family 25 member 46): IAGP from ClinVar PMID:25741868
- KCNMA1 (potassium calcium-activated channel subfamily M alpha 1): IAGP from ClinVar PMID:25741868
- CYP7B1 (cytochrome P450 family 7 subfamily B member 1): IAGP from ClinVar PMID:25741868
- FAT2 (FAT atypical cadherin 2): IAGP from ClinVar PMID:25741868
- MKS1 (MKS transition zone complex subunit 1): IAGP from ClinVar PMID:25741868
- DAB1 (DAB adaptor protein 1): IAGP from ClinVar PMID:25741868
- ATP1A2 (ATPase Na+/K+ transporting subunit alpha 2): IAGP from ClinVar PMID:25741868
- KIF1A (kinesin family member 1A): IAGP from ClinVar PMID:25741868
- FA2H (fatty acid 2-hydroxylase): IAGP from ClinVar PMID:25741868
- SCN8A (sodium voltage-gated channel alpha subunit 8): IAGP from ClinVar PMID:25741868
- GALC (galactosylceramidase): IAGP from ClinVar PMID:25741868
- GJC2 (gap junction protein gamma 2): IAGP from ClinVar PMID:22833003; IAGP from ClinVar PMID:26354221
- SYNE1 (spectrin repeat containing nuclear envelope protein 1): IAGP from ClinVar PMID:19542096
- EXOSC8 (exosome component 8): IAGP from ClinVar PMID:25741868
- KCNV2 (potassium voltage-gated channel modifier subfamily V member 2): IAGP from ClinVar PMID:17896311
- STXBP1 (syntaxin binding protein 1): IAGP from ClinVar PMID:18414213; IAGP from ClinVar PMID:25741868
- SYNE2 (spectrin repeat containing nuclear envelope protein 2): IAGP from ClinVar PMID:25741868
- SPG7 (SPG7 matrix AAA peptidase subunit, paraplegin): IAGP from ClinVar PMID:16534102; IAGP from ClinVar PMID:20108356; IAGP from ClinVar PMID:21623769; 1 more
- AHDC1 (AT-hook DNA binding motif containing 1): IAGP from ClinVar PMID:25741868
- AMPD2 (adenosine monophosphate deaminase 2): IAGP from ClinVar PMID:25741868
- NAGLU (N-acetyl-alpha-glucosaminidase): IAGP from ClinVar PMID:25741868
- SCN2A (sodium voltage-gated channel alpha subunit 2): IAGP from ClinVar PMID:25741868
- POLR3A (RNA polymerase III subunit A): IAGP from ClinVar PMID:16199547; IAGP from ClinVar PMID:21855841
- AFG3L2 (AFG3 like matrix AAA peptidase subunit 2): IAGP from ClinVar PMID:25741868 | onset, IAGP PMID:22022284
- SPTAN1 (spectrin alpha, non-erythrocytic 1): IAGP from ClinVar PMID:25741868
- WFS1 (wolframin ER transmembrane glycoprotein): IAGP from ClinVar PMID:12955714; IAGP from ClinVar PMID:15605410; IAGP from ClinVar PMID:25741868
- CEP290 (centrosomal protein 290): IAGP from ClinVar PMID:16909394
- ELOVL4 (ELOVL fatty acid elongase 4): IAGP from ClinVar PMID:25741868
- CACNA1G (calcium voltage-gated channel subunit alpha1 G): IAGP from ClinVar PMID:25741868
- SACS (sacsin molecular chaperone): IAGP from ClinVar PMID:25741868

Further genes annotated to more specific terms (7):
ANKFY1, CHP1, VAMP1, TGFBR1, MARS2, NKX6-2, TUBA4A

Disease: spastic ataxia
A hereditary ataxia that is characterized by early onset of cerebellar ataxia, pyramidal tract signs and peripheral neuropathy.
Identifier: DOID:0050952
Parent terms: is a hereditary ataxia; is a intellectual disability; is a optic atrophy; is a Spinocerebellar Ataxias; is a Muscle Spasticity
Child terms with annotated genes: spastic ataxia 1 (1); spastic ataxia 2 (1); spastic ataxia 3 (2); spastic ataxia 4 (1); spastic ataxia 5 (1); Charlevoix-Saguenay spastic ataxia (3); spastic ataxia 8 (1); Spastic Ataxia 9, Autosomal Recessive (1); Spastic Ataxia 10, Autosomal Recessive (1); ATAXIA, SPASTIC, CHILDHOOD-ONSET, AUTOSOMAL RECESSIVE, WITH OPTIC ATROPHY AND MENTAL RETARDATION (1); Spastic ataxia 11, autosomal dominant (1)
